microRNA set: NRL
Species: Homo sapiens
Database: miEAA, miRTarBase mature

microRNAs (17):
- hsa-miR-1208
- hsa-miR-1306-5p
- hsa-miR-181b-2-3p
- hsa-miR-181b-3p
- hsa-miR-197-3p
- hsa-miR-2116-3p
- hsa-miR-216b-3p
- hsa-miR-361-3p
- hsa-miR-4420
- hsa-miR-4691-5p
- hsa-miR-592
- hsa-miR-597-5p
- hsa-miR-653-3p
- hsa-miR-6760-3p
- hsa-miR-6792-3p
- hsa-miR-6879-3p
- hsa-miR-892a
